Organism: Homo sapiens
Source: Harmonizome dataset DISEASES Curated Gene-Disease Association Evidence Scores
Set type: disease
Association: gene-disease associations by integrating evidence from manual literature curation
Measurement: association by literature curation

Genes (8):
ERG, ETV1, ETV4, EWSR1, FEV, FLI1, FUS, TBXT

Gene set: bone cancer
A connective tissue cancer that is located_in bone and is characterized by uncontrolled cellular proliferation that destroys normal bone tissue. (Human Disease Ontology, DOID_184)
